Organism: Homo sapiens
Source: Harmonizome dataset HMDB Metabolites of Enzymes
Set type: metabolite
Association: protein-metabolite associations by manual literature curation
Measurement: association by literature curation

Genes (42):
ATP8A2, PLA2G2D, ATP11C, PLSCR3, PISD, PLA2G4A, SELENOI, PLD1, ATP8B4, ATP8B3, PLA2G2F, PLA2G5, PLSCR2, PLA2G2E, PLA2G3, PLA2G1B, PEMT, PLA2G12B, ATP8B2, ATP11B, PEBP4, PLSCR4, PLD4, CEPT1, PLD2,
ATP9A, NAPEPLD, ATP8B1, ABHD4, PEBP1, PLTP, PLA2G6, PLSCR5, PLSCR1, ATP10A, PLD3, PLA2G10, ATP8A1, ATP11A, ATP10B, PLA2G4B, ATP10D

Gene set: PE(14:0/15:0)
Link: http://www.hmdb.ca/metabolites/HMDB08823
